Gene-disease associations from all sources, text mining included, DisGeNET
Organism: Homo sapiens

Pleurisy with effusion: ADA
Pleuritic pain: CEL, SLC27A5, PARP9
Pleuropericarditis: PRG4
Pleuroperitoneal communication: ALB
Pleuropneumonia: TNF, IRAK1, MYD88, NOS2, IRAK3
Pleuropulmonary blastoma type I: DICER1, FGF10
Pleuropulmonary blastoma type III: DICER1
Plexiform ameloblastoma: CTNNB1, MDM2, PCNA
Plexopathy: ACR
Plexosarcoma: KIT
Pneumococcal sepsis: CFH, MBL2, PROCR
Pneumonia associated with AIDS: DHFR
Pneumonia caused by Gram positive bacteria: GRN, IL17A, IL18, TLR2, NLRC4
Pneumonia due to Escherichia coli: CYLD, NR4A1, IL6, STAT3, TLR4
Pneumonia due to Pseudomonas: STS, CASP1, SERPINE1, PYCARD
Pneumonia due to influenza: IRF5, TXN
Pneumonia due to methicillin susceptible Staphylococcus aureus: SLC9A6
Pneumonia due to respiratory syncytial virus: IL6, IL10
Pneumonia, Lipid: SMUG1
Pneumonia, Necrotizing: SLC9A6, TNFSF10, MMRN1
Pneumothorax, recurrent: SERPINA1, FLCN
Pneumovirus Infections: IL6, TLR7, SEMA4A
Podagra: HPRT1
Podoconiosis: HLA-DQA1, HLA-DQB1, HLA-DRB1
Podocyte foot process effacement: EMP2
Poikilodermatous mycosis fungoides: TNFRSF8
Pointed helix: RAF1
Pointed proximal second through fifth metacarpals: GALNS, GLB1
Poison Ivy Dermatitis: CD1A
Poisoning by fluorouracil: DPYD, TYMS
Poland Syndrome: ALX3
Poliomyelitis, Nonpoliovirus: PVR
Poliomyelitis, Preparalytic: PVR
Poliomyelitis, paralytic: PVR, ELF4, HLA-A, MEFV
Poliosis: FAS, MITF, PTPN22, TMCO1, BHLHA9
Polyarticular Juvenile Idiopathic Arthritis, Rheumatoid Factor Positive: IL33
Polyarticular chondrocalcinosis: ANKH
Polyasplenia: ACVR2B, CFC1, CFC1B
Polychondritis: ATN1
Polyclonal elevation of IgM: GPR35, MST1, MYD88, TCF4, KLHDC8B
